synuclein
Homo sapiens, Harmonizome dataset GeneRIF Biological Term Annotations

Set type: biological term
Association: gene-biological term associations from literature-supported statements describing functions of genes
Measurement: association by literature curation

Genes (8):
- LRRK2 (leucine rich repeat kinase 2)
- PRKN (parkin RBR E3 ubiquitin protein ligase)
- SNCA (synuclein alpha)
- SNCB (synuclein beta)
- PNP (purine nucleoside phosphorylase)
- SNCG (synuclein gamma)
- SNCAIP (synuclein alpha interacting protein)
- ESR1 (estrogen receptor 1)
